Organism: Homo sapiens
Source: Enrichr library Elsevier Pathway Collection
Set type: genes taking part in a curated pathway
Resource: http://www.transgene.ru/disease-pathways/

Genes (20):
CACNA1A, CACNA2D2, CACNB4, CACNG2, CADPS, CPLX1, RAB27A, RAB3A, RIMS1, RPH3A, SNAP25, SNAPIN, STX1A, STXBP1, STXBP3, STXBP5, SYP, SYT1, UNC13B, VAMP2

Gene list: Exocytosis: Vesicle Priming
